Gene list: purine ribonucleotide metabolic process
Species: Homo sapiens
Database: Harmonizome dataset GO Biological Process Annotations 2015
Description: The chemical reactions and pathways involving a purine ribonucleotide, a compound consisting of ribonucleoside (a purine base linked to a ribose sugar) esterified with a phosphate group at either the 3' or 5'-hydroxyl group of the sugar. (Gene Ontology, GO_0009150)
Link: http://amigo.geneontology.org/amigo/term/GO:0009150
Set type: biological process

Genes (186):
ACACA, ACACB, ACLY, ACOT7, ADCY1, ADCY10, ADCY2, ADCY3, ADCY4, ADCY5, ADCY6, ADCY7, ADCY8, ADCY9, ADCYAP1, ADK, ADM, ADORA2A, ADSL, ADSS1, ADSS2, AK1, AK2, AK3, AK5,
AK9, ALDOA, AMPD1, AMPD2, AMPD3, APRT, AQP1, ATIC, ATP2B2, ATP5F1A, ATP5F1B, ATP5F1C, ATP5F1D, ATP5F1E, ATP5MC1, ATP5MC2, ATP5MC3, ATP5ME, ATP5MF, ATP5MG, ATP5MGL, ATP5PB, ATP5PD, ATP5PF, ATP5PO,
ATP6V0A1, ATP6V0A2, ATP6V0A4, ATP6V1A, ATP6V1B1, ATP6V1B2, ATP7A, BAD, BPNT1, CACNB4, CALCRL, CHCHD10, COASY, CROT, CTNS, DCAKD, DMAC2L, ENPP1, ENTPD5, FIGNL1, FXN, GART, GMPR2, GMPS, GUCA2B,
GUCY1A1, GUCY1A2, GUCY1B1, GUCY2C, GUCY2D, GUCY2F, GUK1, HINT1, HMGCR, HPRT1, HTR2B, HTR2C, IMPDH1, IMPDH2, ITPA, LDHC, MCCC2, MCEE, MLYCD, MSH2, MT-ATP6, MT-ATP8, MT-CO1, NADK, NDUFS1,
NIPSNAP2, NME1, NME3, NME4, NME5, NME6, NME7, NME8, NME9, NPPA, NPPB, NPPC, NPR1, NPR2, NSF, NT5C2, NT5E, NUDT16, NUDT18, NUDT7, NUDT9, PAICS, PANK1, PANK2, PANK3,
PANK4, PAPSS1, PAPSS2, PDE10A, PDE11A, PDE1A, PDE1B, PDE2A, PDE3A, PDE3B, PDE4A, PDE4B, PDE4C, PDE4D, PDE5A, PDE6A, PDE6B, PDE7A, PDE7B, PDE8A, PDE8B, PFAS, PKLR, PPAT, PPCDC,
PPCS, PRKAG2, PRPS2, PRTFDC1, PTH, PTHLH, RAMP2, RORA, RP2, SLC25A13, SLC25A25, SLC26A1, SLC26A2, SLC35B2, SLC35B3, STOML2, SULT1A1, SULT1A2, SULT1B1, SULT1C2, SULT1C4, SULT1E1, SULT2A1, SULT2B1, SULT4A1,
SURF1, TAAR1, TCIRG1, TEFM, TGFB1, UCN2, UQCRB, UQCRC1, UQCRC2, UQCRH, VPS9D1
